Brca1 (breast cancer 1, early onset)
Mus musculus, RegNetwork

Targets (22):
Atr, Brca2, Parp1, Mdc1, Etv4, Jun, Esr1, Mad2l1, Rad51, Xrcc2, Gadd45a, Brca1, Npm1, Hoxa2, Acot7, Olig1, Hoxc12, Ewsr1, Pou2f1, Smarca2, Nbn, Tcf3
